Disease: bilirubin metabolic disorder
Species: Xenopus tropicalis
Database: Alliance of Genome Resources disease annotations
Description: An inherited metabolic disorder that involves elevated levels of bilirubin resulting from disruption of bilirubin metabolism.
Identifier: DOID:2741
Synonyms: bilirubinemia; bilirubinemias; hyperbilirubinaemia; hyperbilirubinemia; hyperbilirubinemias
Parent terms: is a inherited metabolic disorder; is a Pathologic Processes
Child terms with annotated genes: Gilbert syndrome (2); Crigler-Najjar syndrome (2); Neonatal Hyperbilirubinemia (5); Jaundice (29); Hereditary Hyperbilirubinemia (6)
Evidence codes: IEA electronic annotation

Associated genes (28):
- abcc2 (ATP binding cassette subfamily C member 2): implicated via orthology, IEA based on ABCC2 (Hsa), Abcc2 (Rno) | marker via orthology, IEA based on Abcc2 (Rno)
- adipoq (adiponectin, C1Q and collagen domain containing): marker via orthology, IEA based on ADIPOQ (Hsa)
- ccl25 (C-C motif chemokine ligand 25): marker via orthology, IEA based on Ccl25 (Rno)
- LOC101734074 (interferon lambda-3): implicated via orthology, IEA based on IFNL4 (Hsa)
- hbe1.2 (hemoglobin subunit epsilon gene 2): implicated via orthology, IEA based on HBB (Hsa)
- LOC116406461 (UDP-glucuronosyltransferase 1-1-like): implicated via orthology, IEA based on UGT1A1 (Hsa); IEA based on UGT1A1 (Hsa), Ugt1a1 (Rno)
- XB5745823 (uncharacterized XB5745823): implicated via orthology, IEA based on HBB (Hsa)
- rbp4 (retinol binding protein 4): marker via orthology, IEA based on RBP4 (Hsa)
- LOC101735171 (hemoglobin subunit beta-2): implicated via orthology, IEA based on HBB (Hsa)
- blvra (biliverdin reductase A): implicated via orthology, IEA based on BLVRA (Hsa)
- alas2 (5'-aminolevulinate synthase 2): marker via orthology, IEA based on Alas2 (Rno)
- hmox1 (heme oxygenase 1): implicated via orthology, IEA based on Hmox1 (Rno)
- hgf (hepatocyte growth factor): implicated via orthology, IEA based on HGF (Hsa)
- hbg2 (hemoglobin subunit gamma 2): implicated via orthology, IEA based on HBB (Hsa)
- sod2 (superoxide dismutase 2): implicated via orthology, IEA based on SOD2 (Hsa)
- LOC100494743 (intercellular adhesion molecule 5): marker via orthology, IEA based on Icam1 (Rno)
- hmbs (hydroxymethylbilane synthase): marker via orthology, IEA based on Hmbs (Rno)
- hbe1 (hemoglobin subunit epsilon 1): implicated via orthology, IEA based on HBB (Hsa)
- f7 (coagulation factor 7 (serum prothrombin conversion accelerator)): marker via orthology, IEA based on F7 (Rno)
- slco1b3 (solute carrier organic anion transporter family member 1B3): implicated via orthology, IEA based on SLCO1B1 (Hsa), SLCO1B3 (Hsa), Slco1b2 (Rno)
- ugt1a1 (UDP glucuronosyltransferase 1 family, polypeptide A1): implicated via orthology, IEA based on UGT1A1 (Hsa), Ugt1a1 (Rno); IEA based on UGT1A1 (Hsa)
- LOC108644500 (intercellular adhesion molecule 3): marker via orthology, IEA based on Icam1 (Rno)
- bcl2 (B-cell CLL/lymphoma 2): marker via orthology, IEA based on Bcl2 (Rno)
- g6pd (glucose-6-phosphate dehydrogenase): implicated via orthology, IEA based on G6PD (Hsa)
- LOC100494903 (intercellular adhesion molecule 5): marker via orthology, IEA based on Icam1 (Rno)
- abcc3 (ATP binding cassette subfamily C member 3): marker via orthology, IEA based on Abcc3 (Rno)
- calb1 (calbindin 1): marker via orthology, IEA based on Calb1 (Rno)
- cyp1a1 (cytochrome P450 family 1 subfamily A member 1): marker via orthology, IEA based on Cyp1a1 (Rno), Cyp1a2 (Rno)

Further genes annotated to more specific terms (31):
- slco1a2 (solute carrier organic anion transporter family member 1A2)
- irf5 (interferon regulatory factor 5)
- pcna (proliferating cell nuclear antigen)
- slc4a9 (solute carrier family 4 member 9)
- ucp2 (uncoupling protein 2 (mitochondrial, proton carrier))
- epb42 (Erythrocyte Membrane Protein Band 4.2)
- rdx (radixin)
- slc4a10 (solute carrier family 4, sodium bicarbonate transporter, member 10)
- slc4a2 (solute carrier family 4 (anion exchanger), member 2)
- slc4a11 (solute carrier family 4 member 11)
- bpi (bactericidal permeability increasing protein (provisional))
- slc4a7 (solute carrier family 4, sodium bicarbonate cotransporter, member 7)
- slc4a4 (solute carrier family 4 member 4)
- hmgb1 (high mobility group box 1)
- gpt (glutamic-pyruvate transaminase (alanine aminotransferase))
- cfh (complement factor H)
- cd14 (CD14 molecule)
- sptb (spectrin beta, erythrocytic)
- vps33b (vacuolar protein sorting 33 homolog B)
- add2 (adducin 2)
- slc4a1 (solute carrier family 4 member 1 (Diego blood group))
- LOC101734132 (Krueppel-like factor 1)
- ank1 (ankyrin 1)
- alb (albumin)
- cfhr5 (complement factor H related 5)
- adm (adrenomedullin)
- slc4a5 (solute carrier family 4 member 5)
- slc4a3 (solute carrier family 4 (anion exchanger), member 3)
- bpi5 (bactericidal permeability increasing protein 5)
- slc4a8 (solute carrier family 4, sodium bicarbonate cotransporter, member 8)
- bpil (bactericidal permeability increasing protein like)
